Organism: Drosophila melanogaster
Source: FlyBase gene groups

Members (3):
- CalpA (Calpain-A)
- CalpB (Calpain-B)
- sol (small optic lobes)

Gene group: Calpains (CALP)
Identifier: FBgg0001407
Parent terms: subgroup of Cysteine peptidases (CPEPT); subgroup of Peptidase family c2 (C2)
